Organism: Mus musculus
Source: Alliance of Genome Resources disease annotations
Evidence codes: IEA electronic annotation

Associated genes (2):
- Serpine1 (serine (or cysteine) peptidase inhibitor, clade E, member 1): marker via orthology, IEA based on Serpine1 (Rno)
- Proc (protein C): implicated via orthology, IEA based on PROC (Hsa)

Disease: protein C deficiency
A thrombophilia that is characterized by recurrent venous thrombosis and that has material basis in heterozygous mutation in the PROC gene on chromosome 2q14.
Identifier: DOID:3756
Synonyms: Hereditary Thrombophilia Due To Protein C Deficiency; Protein C Deficiencies
Parent terms: is a autosomal dominant disease; is a thrombophilia; is a blood protein disease; is a Inherited Blood Coagulation Disease
Child terms with annotated genes: Congenital Thrombotic Disease, due to Protein C Deficiency (1)
